TG(22:1(13Z)/22:5(7Z,10Z,13Z,16Z,19Z)/18:3(6Z,9Z,12Z))
Homo sapiens, Harmonizome dataset HMDB Metabolites of Enzymes

Link: http://www.hmdb.ca/metabolites/HMDB51870
Set type: metabolite
Association: protein-metabolite associations by manual literature curation
Measurement: association by literature curation

Genes (34):
APOA1, APOA4, APOA5, APOB, APOC3, APOE, CD36, CEL, CES1, CETP, CPT1A, CPT1B, CPT2, DGAT1, DGAT2, LIPA, LIPC, LIPE, LIPF, LIPG, LPL, MGLL, MOGAT1, MOGAT2, MOGAT3,
MTTP, P4HB, PLB1, PNLIP, PNLIPRP1, PNLIPRP2, PNPLA3, PNPLA4, SLC27A1
